microRNA set: Vstm2b
Species: Mus musculus
Database: miEAA, miRTarBase mature

microRNAs (1):
mmu-miR-124-3p
